intraciliary transport particle A binding
Bos taurus, Gene Ontology annotations

Binding to an intraciliary transport particle A (IFT A) complex.

Identifier: GO:0120160
Synonyms: intraciliary transport complex A binding; intraflagellar transport complex A binding; intraflagellar transport particle A binding
Parent terms: is a protein-containing complex binding
Aspect: molecular function
Evidence codes: IBA biological aspect of ancestor; IEA electronic annotation; ISS sequence or structural similarity

Genes annotated directly (2):
- IFTAP (intraflagellar transport associated protein): enables, ISS; IBA; IEA
- TULP3 (TUB like protein 3): enables, IEA
